Organism: Homo sapiens
Source: Harmonizome
Statements describing functions of genes distilled from biomedical publications

cshmt: BNIP3, MTHFR, MTRR, SHMT1, TBX3, UTRN
iloprost: GNAS, PDE3B, PTGIR
ironsensing: HAMP, HJV
egfrt790m: EGFR, MET
pyrimidinerich: ALOX15, HBA2, NOS3, TIA1
glucoseresponsive: GCG, MLXIPL
hormoneinsensitive: MIR133A1, MIR133B, PARP1, PIK3CA, PTEN, TP53
mir499a: MIR146A, MIR196A2, MIR499A
lmod1: LMOD1, SRF
moderatelywelldifferentiated: MKI67, PTGS2
cd44high: CD24, CD44, CFLAR
glucosesensing: HK2, KCNJ11, MLXIP, SLC2A2, TXNIP
phosphorylationsensitive: CDC42, IQGAP1, MTOR
acylationdeacylation: GAP43, LYPLA2
membranecytoskeleton: EZR, LCK
mir1245: BRCA2, MIR1245A, MYC
liverspleen: FZD5, POU2F1, POU5F1
egfrerbb: ERBB3, MET
epithelium19: CCL2, CXCL8, IL6
cdc5lsnevprp19pso4: CDC5L, KHDC4, PRPF19
usesful: FGF2, TGFB1, VEGFA
longevityin: MTOR, TP53
faty: ADIPOQ, CXCL8
splithandfoot: FBXW4, WNT10B
proliferationindependent: CCNE1, CDKN1B, HIF1A
plasmalogen: APP, FAR1, PLAUR
ccdc33dsred: CCDC33, PXT1
acylcarnitines: CROT, SCP2
cellsubstratum: ANGPT1, MUC13, PTPRJ, TEK
cd44selectin: CD44, ICAM1, PRKCA, SELE, SP1

Collection: GeneRIF Biological Term Annotations
